Organism: Homo sapiens
Source: Enrichr library Jensen DISEASES Curated 2025
Set type: genes associated with a disease
Resource: http://diseases.jensenlab.org/

Genes (9):
ACP6 BCL9 CHD1L FMO5 GJA5 GJA8 GPHRB HYDIN PRKAB2

Set: CHROMOSOME 1Q21.1 DELETION SYNDROME
